# sodium-dependent multivitamin transmembrane transporter activity

Organism: Bos taurus
Source: Gene Ontology annotations
Aspect: molecular function
Evidence codes: IBA biological aspect of ancestor; IEA electronic annotation

Enables the transfer of a solute or solutes from one side of a membrane to the other according to the reaction: multivitamin(out) + Na+(out) = multivitamin(in) + Na+(in). Multivitamins include pantothenate, biotin and lipoate.

Genes annotated directly (1):
- SLC5A6 (solute carrier family 5 member 6): enables, IBA; IEA

Identifier: GO:0008523
Parent terms: is a solute:sodium symporter activity; is a vitamin transmembrane transporter activity
